Kinase: BUB1B (BUB1 mitotic checkpoint serine/threonine kinase B)
Species: Homo sapiens
Database: KEA3, STRING library
Content: functional partners from STRING

Associated proteins (1560):
A1BG-AS1, AARS1, AARS2, ABL1, ACOT7, ACSS3, ACTA1, ACTA2, ACTB, ACTC1, ACTG1, ACTG2, ACTL6A, ACTL6B, ACTL8, ACTR3, ACTR3B, ACTR3C, ADAM15, ADAM17, ADAM19, ADAM9, ADD3, AFP, AGRN,
AHCTF1, AJUBA, AK1, AK5, AK8, AK9, AKR1A1, AKR1B10, AKT1, ALB, ANAPC1, ANAPC10, ANAPC11, ANAPC13, ANAPC15, ANAPC16, ANAPC2, ANAPC4, ANAPC5, ANAPC7, ANLN, ANP32E, ANXA5, AOPEP, AP1B1,
AP2B1, AP3B1, AP4B1, APC, APC2, APEX1, APPBP2, AR, ARHGAP11A, ARHGAP11B, ARHGAP19, ARHGAP32, ARHGAP36, ARHGAP6, ARHGEF17, ARHGEF39, ARHGEF4, ARPC3, ARPP19, ASAH2, ASAH2B, ASF1A, ASF1B, ASPM, ATAD1,
ATAD2, ATAD5, ATE1, ATM, ATP5PF, ATR, ATRIP, ATRX, AUNIP, AURKA, AURKB, AURKC, AXIN1, AXIN2, B3GLCT, B9D2, BABAM2, BARD1, BAZ1B, BBS4, BBS9, BCCIP, BCL2L1, BCL2L11, BCL2L12,
BECN1, BIRC2, BIRC3, BIRC5, BIRC6, BIRC7, BIRC8, BIVM-ERCC5, BLM, BLOC1S2, BMI1, BOD1, BORA, BRAP, BRCA1, BRCA2, BRCC3, BRD1, BRIP1, BRK1, BRWD1, BRWD3, BTRC, BUB1, BUB3,
C4BPA, CA14, CACNB1, CACNG1, CALM1, CALM3, CAMKMT, CASP2, CASP3, CASP8, CASP9, CBX1, CBX2, CBX3, CBX4, CBX5, CBX7, CBX8, CC2D2B, CCDC150, CCDC34, CCDC77, CCNA1, CCNA2, CCNB1,
CCNB2, CCNB3, CCND1, CCND2, CCND3, CCNE1, CCNE2, CCNF, CCNG1, CCNG2, CCNI, CCNI2, CCNJL, CCNK, CCNO, CCNP, CCNT1, CCNT2, CCP110, CCT2, CCT5, CD151, CD2, CD24, CD59,
CDADC1, CDC14A, CDC14B, CDC16, CDC20, CDC20B, CDC23, CDC25A, CDC25B, CDC25C, CDC26, CDC27, CDC42, CDC45, CDC5L, CDC6, CDC7, CDCA2, CDCA3, CDCA4, CDCA5, CDCA7, CDCA7L, CDCA8, CDH1,
CDH13, CDH17, CDH2, CDK1, CDK12, CDK14, CDK15, CDK16, CDK17, CDK18, CDK19, CDK2, CDK20, CDK2AP2, CDK3, CDK4, CDK5RAP2, CDK6, CDK7, CDK8, CDK9, CDKN1A, CDKN1B, CDKN1C, CDKN2A,
CDKN2B, CDKN2C, CDKN2D, CDKN3, CDR2L, CDT1, CDX2, CDYL, CDYL2, CENPA, CENPB, CENPC, CENPE, CENPF, CENPH, CENPI, CENPK, CENPL, CENPM, CENPN, CENPO, CENPP, CENPQ, CENPS, CENPT,
CENPU, CENPW, CEP120, CEP128, CEP135, CEP152, CEP164, CEP192, CEP350, CEP44, CEP55, CEP57, CEP63, CETN1, CETN2, CETN3, CFAP20DC, CFAP44, CFI, CFLAR, CHAC2, CHAF1A, CHAF1B, CHD1, CHEK1,
CHEK2, CHFR, CHODL, CHTF18, CIP2A, CIT, CKAP2, CKAP2L, CKAP5, CKS1B, CKS2, CLASP1, CLASP2, CLASRP, CLIP1, CLIP2, CLIP3, CLIP4, CLSPN, CMPK1, CNTLN, CNTROB, COL16A1, COL1A1, COL1A2,
COL21A1, COL2A1, COL3A1, COL4A1, COL4A2, COL4A5, COL4A6, COL5A1, COL5A2, COP1, COQ2, CPAP, CPLX2, CPSF3, CREB3, CREB3L3, CROCC, CSE1L, CSNK2A1, CSNK2A2, CSNK2B, CSRP2, CSTF3, CTBP1, CTBP2,
CTNNA1, CTNNB1, CTPS1, CTR9, CTSG, CUEDC2, CUL1, CUL3, CUL4A, CUL7, DARS2, DAXX, DBF4, DBF4B, DCTD, DCTN1, DCTN2, DDB2, DDIAS, DDX10, DDX11, DDX39A, DEK, DEPDC1, DEPDC1B,
DESI1, DESI2, DHFR, DHRS9, DHX58, DIAPH3, DIDO1, DKC1, DKK1, DLGAP1, DLGAP2, DLGAP3, DLGAP4, DLGAP5, DMC1, DMWD, DNA2, DNAAF4, DNAI4, DNAJC11, DNAJC7, DNAJC9, DNMT1, DNMT3B, DONSON,
DSC1, DSCC1, DSN1, DTL, DTYMK, DUT, DVL1, DVL2, DVL3, DYNC1H1, DYNC1I1, DYNC1I2, DYNC1LI1, DYNC1LI2, DYNLL1, DYNLL2, DYNLT3, DZIP1, E2F1, E2F2, E2F3, E2F4, E2F5, E2F6, E2F7,
E2F8, ECT2, ECT2L, EGF, EGFR, EHMT1, EHMT2, EIF2AK4, EIF2S2, EME1, EML1, EML2, EML3, EML4, EML5, EML6, ENSA, EP300, ERBB2, ERCC1, ERCC2, ERCC5, ERCC6L, ERMAP, ESCO1,
ESCO2, ESPL1, ESR1, ETS2, ETV4, EXO1, EYA1, EZH2, FABP7, FAM111B, FAN1, FANCA, FANCB, FANCC, FANCD2, FANCE, FANCG, FANCI, FANCL, FANCM, FBXO43, FBXO5, FBXW7, FCGR2B, FCRLA,
FEN1, FGF2, FHL2, FIGNL1, FIRRM, FKBPL, FLCN, FMN1, FMN2, FMNL1, FMO2, FMO4, FMO5, FMR1, FOXA2, FOXM1, FOXO1, FOXO3, FZR1, G2E3, GABPA, GABPB1, GABPB2, GADD45A, GALNT12,
GANAB, GAPDH, GAS2L3, GATA3, GATA6, GCNA, GEN1, GGH, GINS1, GINS2, GINS3, GINS4, GLI2, GLI3, GMNN, GMPS, GNB1L, GPSM2, GRINA, GRTP1, GSK3B, GTSE1, H1-0, H1-1, H1-10,
H1-2, H1-3, H1-4, H1-5, H1-6, H1-8, H2AB1, H2AB2, H2AB3, H2AC1, H2AC11, H2AC12, H2AC13, H2AC14, H2AC15, H2AC16, H2AC17, H2AC18, H2AC20, H2AC21, H2AC25, H2AC4, H2AC6, H2AC7, H2AC8,
H2AJ, H2AX, H2AZ1, H2AZ2, H2BC1, H2BC15, H2BC17, H2BC18, H2BC21, H2BC26, H2BC3, H2BC5, H2BC9, H3-3A, H3-3B, H3-4, H3-5, H3-7, H3C1, H3C10, H3C11, H3C12, H3C13, H3C14, H3C15,
H3C2, H3C3, H3C4, H3C6, H3C7, H3C8, H4C1, H4C11, H4C12, H4C13, H4C14, H4C15, H4C16, H4C2, H4C3, H4C4, H4C5, H4C6, H4C7, H4C8, H4C9, HASPIN, HAT1, HAUS1, HAUS2,
HAUS4, HAUS5, HAUS6, HCFC1, HDAC1, HDAC11, HDAC2, HDAC3, HDAC4, HDAC5, HDAC6, HEATR1, HELLS, HFE, HHAT, HIRIP3, HJURP, HMGA1, HMGA2, HMGB1, HMGB2, HMGB3, HMMR, HNF4A, HOXA7,
HOXA9, HOXB13, HOXC13, HOXD11, HOXD13, HP1BP3, HPGDS, HRAS, HSP90AA1, HSP90AB1, HSPA4, HSPA8, HSPH1, HUS1, IFIH1, IFIT1, IFIT1B, IFIT2, IFIT3, IFIT5, IFNG, IFT122, IFT25, IFT80, IFT88,
IGF1, IGF2, IGF2BP1, IGF2BP3, IL1RAPL1, IL1RAPL2, IL21R, IL3, IL6, ILF3, IMMT, IMPA1, IMPA2, INCENP, INS, IPO4, IPO5, IQCB1, IQGAP1, IQGAP3, ITGB3BP, ITPKB, ITPKC, JMJD7, JPT2,
JUN, KAT2A, KAT2B, KDM1A, KDM5A, KDM6A, KDM6B, KIAA1549L, KIF11, KIF12, KIF13A, KIF13B, KIF14, KIF15, KIF16B, KIF17, KIF18A, KIF18B, KIF19, KIF1A, KIF1B, KIF1C, KIF20A, KIF20B, KIF21A,
KIF21B, KIF22, KIF23, KIF24, KIF25, KIF26A, KIF26B, KIF27, KIF2A, KIF2B, KIF2C, KIF3A, KIF3B, KIF3C, KIF4A, KIF4B, KIF5A, KIF5B, KIF5C, KIF6, KIF7, KIF9, KIFAP3, KIFC1, KIFC2,
KIFC3, KIZ, KL, KLC1, KLC2, KLC3, KLC4, KLF8, KLHL22, KNL1, KNSTRN, KNTC1, KPNA2, KPNA7, KPNB1, KRAS, LATS1, LATS2, LGALS1, LGALS4, LIG1, LIG3, LIG4, LIN28A, LIN54,
LIN9, LMNA, LMNB1, LMNB2, LONRF2, LONRF3, LOX, LRP8, LRR1, LSP1, LTA4H, LTV1, MACROH2A1, MACROH2A2, MAD1L1, MAD2L1, MAD2L1BP, MAD2L2, MAP2K1, MAP2K2, MAP2K3, MAP2K4, MAP2K6, MAP3K4, MAP3K9,
MAP4, MAPK1, MAPK10, MAPK12, MAPK13, MAPK8, MAPK9, MAPRE1, MAPRE2, MAPRE3, MARK1, MAST1, MAST2, MASTL, MBP, MCAT, MCL1, MCM10, MCM2, MCM3, MCM4, MCM5, MCM6, MCM7, MCM8,
MCM9, MCMBP, MCMDC2, MCPH1, MDC1, MDK, MDM2, MEIOB, MEIS1, MELK, METAP2, MEX3A, MGAM, MGME1, MID1, MID2, MINK1, MIR1199, MIS12, MIS18A, MIS18BP1, MISP, MKI67, MLH1, MLST8,
MMS22L, MND1, MOB1A, MPHOSPH8, MPHOSPH9, MPPE1, MRE11, MREG, MRGBP, MRPS11, MRS2, MSH2, MSH3, MSH4, MSH5, MSH6, MSRA, MST1, MTBP, MTFR2, MTHFD1, MTHFD1L, MTHFD2, MTOR, MTREX,
MTSS2, MTUS2, MUSK, MUTYH, MXD3, MXI1, MYB, MYBL1, MYBL2, MYC, MYCN, MYH1, MYH10, MYH11, MYH13, MYH14, MYH15, MYH2, MYH3, MYH4, MYH6, MYH7, MYH7B, MYH8, MYH9,
MYO10, MYO15A, MYO16, MYO18A, MYO18B, MYO19, MYO1A, MYO1B, MYO1C, MYO1D, MYO1E, MYO1F, MYO1G, MYO1H, MYO3A, MYO3B, MYO5A, MYO5B, MYO5C, MYO6, MYO7A, MYO7B, MYO9A, MYO9B, MYOM2,
NAA50, NAIP, NASP, NBN, NCAPD2, NCAPD3, NCAPG, NCAPG2, NCAPH, NCAPH2, NCOA3, NCOA4, NDC1, NDC80, NDE1, NDEL1, NEDD1, NEIL3, NEK1, NEK2, NEK4, NEK6, NEK7, NEK8, NEK9,
NELFB, NEMP1, NEUROD2, NF1, NFATC2, NFATC2IP, NFYB, NIN, NINL, NIPBL, NISCH, NMU, NOLC1, NOP56, NOP58, NOTCH1, NPAT, NPHP1, NPHP3, NPM1, NR3C2, NRDE2, NSD1, NSD2, NSD3,
NSL1, NSMCE3, NUDC, NUDT1, NUF2, NUMA1, NUP107, NUP133, NUP153, NUP155, NUP160, NUP205, NUP214, NUP37, NUP43, NUP50, NUP85, NUP93, NUP98, NUSAP1, NWD1, NWD2, ODAD4, ODF2, OGT,
OIP5, ORC1, ORC2, ORC3, ORC4, ORC5, ORC6, PABPC1, PAFAH1B1, PAICS, PALB2, PARP1, PARP2, PARPBP, PASK, PAX6, PAXX, PBK, PBRM1, PBX1, PCGF2, PCGF6, PCID2, PCLAF, PCNA,
PCNT, PDCD2, PDE8A, PDE8B, PDGFRB, PDS5A, PDS5B, PDSS1, PELI1, PGM2, PGR, PHC1, PHC2, PHC3, PHF23, PHF6, PHGDH, PHIP, PIAS4, PIDD1, PIF1, PIMREG, PINK1, PKMYT1, PLA2G2A,
PLCB1, PLCB2, PLCB3, PLCB4, PLCD1, PLCD3, PLCD4, PLCE1, PLCG1, PLCG2, PLCH1, PLCH2, PLCL1, PLCL2, PLCZ1, PLEKHH3, PLK1, PLK2, PLK3, PLK4, PLK5, PMAIP1, PMCH, PMEL, PMF1,
PMF1-BGLAP, PMS2, POC1A, POC1B, POF1B, POLA1, POLA2, POLD1, POLD2, POLD3, POLE, POLE2, POLE3, POLE4, POLM, POLQ, POLR1C, POMC, POP1, POTEE, POTEF, POTEI, POTEJ, PPAT, PPM1G,
PPP1CA, PPP1CB, PPP1CC, PPP1R7, PPP2CA, PPP2CB, PPP2R1A, PPP2R1B, PPP2R2A, PPP2R2D, PPP2R3A, PPP2R5A, PPP2R5B, PPP2R5C, PPP2R5D, PPP2R5E, PPP4C, PRC1, PRDM4, PRDM9, PRDX1, PRIM1, PRIM2, PRKCSH, PRKCZ,
PRKD1, PRKDC, PRMT5, PRPF31, PRR11, PRRX1, PSAT1, PSIP1, PSMA1, PSMA2, PSMA3, PSMA4, PSMA5, PSMA6, PSMA7, PSMA8, PSMB1, PSMB10, PSMB11, PSMB2, PSMB3, PSMB4, PSMB5, PSMB6, PSMB7,
PSMB8, PSMB9, PSMC1, PSMC2, PSMC3, PSMC3IP, PSMC4, PSMC5, PSMC6, PSMD1, PSMD10, PSMD11, PSMD12, PSMD13, PSMD14, PSMD2, PSMD3, PSMD4, PSMD5, PSMD6, PSMD7, PSMD8, PSMD9, PSME1, PSME2,
PSME3, PSME4, PSMF1, PSRC1, PTCH1, PTCH2, PTEN, PTGS1, PTGS2, PTK7, PTMA, PTPA, PTTG1, PTTG2, PYDC1, RABGAP1, RABGAP1L, RACGAP1, RAD17, RAD18, RAD21, RAD21L1, RAD51, RAD51AP1, RAD51B,
RAD51C, RAD51D, RAD52, RAD54B, RAD54L, RAD9A, RAD9B, RADIL, RAE1, RANBP1, RANBP2, RANGAP1, RAP1GDS1, RASA1, RASIP1, RASSF1, RASSF9, RB1, RBBP4, RBBP7, RBBP8, RBL1, RBL2, RBM26, RBM43,
RBPJ, RBX1, RCC1, RCC2, RDH5, RDM1, REC8, RECQL, RECQL4, RECQL5, REEP4, REEP5, RET, REV1, REV3L, RFC1, RFC2, RFC3, RFC4, RFC5, RFWD3, RGCC, RHNO1, RHOA, RIF1,
RIGI, RING1, RMI1, RMI2, RNASE1, RNASEH2A, RNF182, RNF2, RNF222, RNF7, RNPEP, RNPEPL1, ROCK1, RPA1, RPA2, RPA3, RPA4, RPAP3, RPE, RPEL1, RPL39, RPLP0, RPS27, RPS27A, RPS3A,
RRM1, RRM2, RRM2B, RSF1, RTEL1, RUMY1, RUMY2, RUMY3, RUMY4, SAAL1, SACK1D, SAE1, SAPCD2, SASS6, SAV1, SCIN, SCML2, SEC13, SEH1L, SEM1, SENP1, SENP3, SENP6, SEPHS1, SEPTIN2,
SEPTIN7, SET, SETBP1, SETD1A, SETD1B, SETD2, SETMAR, SGO1, SGO2, SGTA, SGTB, SHCBP1, SHMT2, SIDT2, SINHCAF, SIRT1, SIRT2, SIRT3, SIRT4, SIRT5, SIRT6, SIRT7, SKA1, SKA2, SKA3,
SKP1, SKP2, SLBP, SLC1A5, SLC25A24, SLC25A25, SLC2A10, SLC2A12, SLC2A13, SLC2A6, SLC2A8, SLC35D4, SLF1, SMAD4, SMARCA1, SMARCA4, SMARCA5, SMARCAD1, SMARCC1, SMC1A, SMC1B, SMC2, SMC3, SMC4, SMC5,
SMC6, SNCG, SNRPF, SNTB2, SOX2, SOX8, SPAG1, SPAG16, SPAG5, SPAST, SPC24, SPC25, SPDL1, SPDYC, SPIN1, SPON1, SPOUT1, SRC, SRP19, SRPK1, SRRM2, SSH1, SSRP1, STAG1, STAG2,
STAG3, STARD9, STIL, STIP1, STK11, STK24, STK25, STK26, STK38, STMN1, STN1, SUCLG2, SUGT1, SUMO1, SUMO2, SUPT16H, SURF1, SUV39H1, SUV39H2, SYCP3, TAC1, TACC3, TADA2A, TADA2B, TAF4,
TAF4B, TAF5, TAF5L, TAGLN3, TAOK1, TAOK2, TBC1D10A, TBC1D10B, TBC1D10C, TBC1D2, TBC1D2B, TBC1D30, TBC1D31, TBC1D9, TBCD, TBL1X, TBL1XR1, TBL2, TBX15, TBX18, TBXT, TCEAL9, TCERG1, TCF19, TCF20,
TCF7, TCP1, TCTA, TDP1, TDRD3, TEDC2, TEN1-CDK3, TEP1, TERF1, TERT, TESMIN, TFAM, TFDP1, TFDP3, TFPI, TFR2, TGFBR2, THAP11, THRB, TICRR, TIMELESS, TIPIN, TK1, TMEM169, TMEM259,
TMEM97, TMPO, TMTC1, TMTC2, TMTC3, TMTC4, TNKS, TOMM34, TONSL, TOP1, TOP2A, TOP2B, TOPBP1, TOPORS, TP53, TP53BP1, TP53I3, TP73, TPR, TPST1, TPST2, TPX2, TRAIP, TRIB3, TRIM24,
TRIM28, TRIM32, TRIM33, TRIM37, TRIM59, TRIM6, TRIM61, TRIM69, TRIM71, TRIML2, TRIP13, TROAP, TRRAP, TSC2, TSPAN11, TTC1, TTC12, TTC16, TTC19, TTC24, TTC28, TTC31, TTC32, TTC33, TTC4,
TTC8, TTF2, TTK, TUB, TUBA1A, TUBA1B, TUBA1C, TUBA3C, TUBA3D, TUBA3E, TUBA4A, TUBA8, TUBAL3, TUBB, TUBB1, TUBB2A, TUBB2B, TUBB4A, TUBB4B, TUBB6, TUBB8, TUBB8B, TUBD1, TUBE1, TUBG1,
TUBG2, TUBGCP2, TUBGCP3, TUBGCP4, TUBGCP6, TXK, TYMS, TYW3, UBA1, UBA52, UBB, UBC, UBE2C, UBE2D1, UBE2E1, UBE2E2, UBE2E3, UBE2I, UBE2K, UBE2S, UBE2T, UBL3, UBR1, UBR2, UBR5,
UCK2, UCN, UGP2, UHRF1, UHRF2, UNG, URM1, USP1, USP28, USP44, VCP, VEGFC, VPS16, VPS72, VPS9D1, VRK1, WAPL, WDFY1, WDFY2, WDHD1, WDR12, WDR17, WDR18, WDR20, WDR33,
WDR37, WDR38, WDR59, WDR62, WDR76, WDR77, WDTC1, WEE1, WEE2, WNT1, WNT3A, WRAP73, WRN, WRNIP1, XIAP, XPA, XPO1, XRCC2, XRCC3, XRCC5, XRCC6, ZBED1, ZC3H4, ZFC3H1, ZMAT5,
ZNF143, ZNF207, ZNF367, ZNF76, ZNF830, ZNF84, ZNF875, ZW10, ZWILCH, ZWINT
